Organism: Homo sapiens
Source: Alliance of Genome Resources disease annotations
Evidence codes: IAGP association of genotype and phenotype; IEA electronic annotation

Associated genes (2):
- CTLA4 (cytotoxic T-lymphocyte associated protein 4): implicated, IAGP PMID:12555221
- TSLP (thymic stromal lymphopoietin): implicated via orthology, IEA based on Tslp (Mmu)

Disease: autoimmune hemolytic anemia
A hemolytic anemia that is characterized by deficient red blood cells caused by auto-antibodies.
Identifier: DOID:718
Synonyms: acquired autoimmune hemolytic anemia; acquired idiopathic hemolytic anemia; AIHA; autoimmune haemolytic anaemia; autoimmune hemolytic anaemia; cold agglutinin Disease
Parent terms: is a autoimmune disease of blood; is a hemolytic anemia; is a primary immunodeficiency disease
